Organism: Homo sapiens
Source: KEA3, HIPPIE library
Content: binding partners from HIPPIE

Interacting proteins (9):
HSP90AA1, RPRM, FDFT1, GDF15, GRB2, HSP90AB1, MCM5, HNRNPL, CDC37

Kinase: STK32C (serine/threonine kinase 32C)
